Set: abnormal strial marginal cell morphology
Species: Mus musculus (genes given as human orthologs)
Database: Harmonizome dataset MPO Gene-Phenotype Associations
Description: any structural anomaly in the polarized columnar cells of epithelial origin which cover the lateral surface of the cochlear duct, secrete potassium ions and form a continuous sheet in contact with the endolymph; marginal cells form extensive interdigitations with the basal and intermediate cells in the normal adult stria (Mammalian Phenotype Ontology, MP_0004366)
Link: http://www.informatics.jax.org/searches/Phat.cgi?id=MP:0004366
Set type: phenotype
Association: gene-phenotype associations from phenotyping studies of knockout mice
Measurement: association by various assays depending on phenotype

Genes (8):
- SLC12A2 (solute carrier family 12 member 2)
- S1PR2 (sphingosine-1-phosphate receptor 2)
- SCARB2 (scavenger receptor class B member 2)
- NDP (norrin cystine knot growth factor NDP)
- SLC26A4 (solute carrier family 26 member 4)
- LRP2 (LDL receptor related protein 2)
- COL4A3 (collagen type IV alpha 3 chain)
- KIT (KIT proto-oncogene, receptor tyrosine kinase)
